IKBKG
Homo sapiens, miEAA, miRTarBase mature

microRNAs (55):
- hsa-miR-1284
- hsa-miR-1321
- hsa-miR-15a-5p
- hsa-miR-1827
- hsa-miR-185-5p
- hsa-miR-2054
- hsa-miR-3150b-3p
- hsa-miR-3162-5p
- hsa-miR-329-3p
- hsa-miR-338-5p
- hsa-miR-342-3p
- hsa-miR-362-3p
- hsa-miR-3929
- hsa-miR-3941
- hsa-miR-4306
- hsa-miR-4320
- hsa-miR-4478
- hsa-miR-4510
- hsa-miR-4644
- hsa-miR-4649-3p
- hsa-miR-4722-5p
- hsa-miR-4731-3p
- hsa-miR-4739
- hsa-miR-4756-5p
- hsa-miR-4784
- hsa-miR-4789-3p
- hsa-miR-4789-5p
- hsa-miR-4801
- hsa-miR-485-5p
- hsa-miR-488-5p
- hsa-miR-513b-5p
- hsa-miR-5580-3p
- hsa-miR-5582-5p
- hsa-miR-603
- hsa-miR-6127
- hsa-miR-6129
- hsa-miR-6130
- hsa-miR-6133
- hsa-miR-6500-3p
- hsa-miR-665
- hsa-miR-6731-5p
- hsa-miR-6746-5p
- hsa-miR-6758-5p
- hsa-miR-6760-5p
- hsa-miR-6771-5p
- hsa-miR-6856-5p
- hsa-miR-6873-5p
- hsa-miR-6878-5p
- hsa-miR-6884-5p
- hsa-miR-708-5p
- hsa-miR-7160-5p
- hsa-miR-8056
- hsa-miR-8085
- hsa-miR-8485
- hsa-miR-887-3p
